angiotensin receptor binding
Gallus gallus, Gene Ontology annotations

Binding to an angiotensin receptor.

Identifier: GO:0031701
Parent terms: is a G protein-coupled receptor binding
Child terms with annotated genes: type 1 angiotensin receptor binding (1); type 2 angiotensin receptor binding (1)
Aspect: molecular function
Evidence codes: IEA electronic annotation

Genes annotated directly (1):
- LOC107051449 (beta-arrestin-1): enables, IEA

Further genes annotated to more specific terms (1):
- AGT (angiotensinogen)
